# Tbx20 (T-box 20)

Organism: Mus musculus
Source: UniBind robust binding sites
Method: ChIP-seq peaks with a well-placed motif match, within 1000 bases of a transcription start site; from most of the collection's experiments

Genes with a site, most supported first (292):
Sulf1, Mgat4a, Gm16151, Npas2, Hibch, 4930444A19Rik, Zfand2b, Irs1, Ndufa10, Ppip5k2, Gm28466, ENSMUSG00000101386, Ccdc93, Slc19a2, Styxl2, Lrrc52, Atf6, ENSMUSG00000053925, Tmem63a, Ppil4, Ginm1, ENSMUSG00000112707, ENSMUSG00000111171, Ddit4, Aifm2,
Jmjd1c, Cabcoco1, Sumo3, Gm22871, Gm22394, Tmcc3, Tmcc3os, Gm48761, Ccdc59, Mettl25, Lrrc10, Helb, Sertad2, Psme4, Sqstm1, Obscn, Tmem107, Efnb3, Rps12-ps19, ENSMUSG00000083268, Pdk2, Gm22059, Igfbp4, Gm12348, Rpl27,
Smim5, Acox1, Ten1, Gm11752, Tbcd, Gm48558, Polr1f, Lsmem1, Gm17056, ENSMUSG00000114005, Atp6v1d, Eif2s1, Vti1b, Jdp2, Gm47863, Cipc, Inf2, Tbce, AW209491, ENSMUSG00000086698, ENSMUSG00000113216, ENSMUSG00000100760, ENSMUSG00000100022, Gm10790, Sirt5,
Rnf144b, Gm48568, Cmya5, Jmy, Depdc1b, ENSMUSG00000090358, Pxk, Kat6b, Lrtm1, Cdadc1, ENSMUSG00000102151, Wbp4, Elf1, Nup155, Retreg1, Ywhaz, Eif3e, Zhx1, Gm29394, Lypd2, Vps28, Gm49540, Rac2, Ddx17, Gm19277,
Gm23737, Prkag1, Gm16537, Krt80, Atp5mc2, Mir688, Gm37322, Adcy9, Mir28a, E130310I04Rik, ENSMUSG00000083405, Gm25853, Mir99ahg, Son, Gart, Tmem242, Synj2, Mpc1, Pdcd2, Lnpep, ENSMUSG00000118107, Gm20468, Clic5, Apobec2, Stap2,
Slc25a23, Myl12a, Xdh, Slc8a1, Gm29052, Matr3, Hbegf, Gnpda1, Camk2a, Atp8b1, Alpk2, Gm22567, Gm50126, Aldh3b3, Ppp2r5b, Pabir1, Jak2, Gm50266, Got1, Ablim1, Cacnb2, ENSMUSG00000098575, Ptpa, Pdk1, Gpr155,
ENSMUSG00000087176, Harbi1, Atg13, ENSMUSG00000083009, Emc7, Eif2ak4, Zfp106, Bloc1s6, Bloc1s6os, Acoxl, Shld1, Macrod2, Cdk5rap1, Myh7b, Uqcc1, Gm14267, Gm11476, Polr3k, ENSMUSG00000105297, 5031434O11Rik, Gm38200, Gatb, ENSMUSG00000085527, Selenbp1, Vps45,
ENSMUSG00000104835, Ppa2, Gm43254, Bag1, Chmp5, Fam219a, Dnai1, Atosb, ENSMUSG00000096974, Hdhd3, Scarna8, Caap1, Jun, Zfp691, Gm12890, Slc9a1, Mir5122, Pink1, Mir7019, ENSMUSG00000103366, Hspb7, Plekhm2, Dhrs3, Phf13, Kcnh2,
Prkag2, 1700096K18Rik, Dpp6, Slc5a6, Atraid, Gm43851, Bod1l, Gm42634, Gm42639, Srd5a3, Clock, Gm7467, Gm42595, Myo18b, Triap1, Gatc, Kmt5a, Adgrd1, Ubl3, Gm20619, Tes, Gm15473, Flnc, Plxna4os1, 2010310C07Rik,
ENSMUSG00000107440, Gm5879, Mgll, ENSMUSG00000097730, Klf15, Arl6ip5, Mitf, Rad51ap1, Ferry3, Gm5318, Borcs5, C2cd5, Leng1, Gm15929, Zc3h4, Ppp1r37, Gsk3a, Lrp3, ENSMUSG00000108322, Gtf2h1, Hps5, Lysmd4, 1700112J16Rik, Mef2a, B130024G19Rik,
Mfge8, Fsd2, Gdpd5, Or2at4, Neu3, Anapc15, Acsm5, Atxn2l, Plekha1, ENSMUSG00000086108, Clec4g, Gm15350, Gm15353, Adprhl1, Pcm1, Sorbs2, Nwd1, Polr2c, Cfap20, Ist1, Zfp469, Cdt1, Gm26759, Gm10719, Gm10717,
Gm10715, Keap1, E130101E03Rik, Gm30373, Mir7085, Ttc12, Aph1b, Filip1, Cyb5r4, Xrn1, ENSMUSG00000097777, Twf2, Tmem89, Gm39460, Hhatl, Cul4b, Dxz4
